mesenteric lymph node (part 1 of 3)
Sus scrofa, TISSUES (Jensen lab), experiments channel; confidence from 1 to 5

Nodes that lie at the root of the mesentery, receiving lymph from parts of the small intestine, cecum, appendix, and large intestine; they comprise three groups: the juxtaintestinal, central superior, and inferior mesenteric lymph nodes.

Identifier: BTO:0000767
Parent terms: is a lymph node; part of mesentery
Aspect: BrendaTissueOBO

Genes annotated directly: confidence 0, Array (3451):
A0A286ZHX0_PIG, A0A286ZW56_PIG, A0A287ANG8_PIG, A0A287AP59_PIG, A0A287ATV8_PIG, A0A287AW63_PIG, A0A287B4H3_PIG, A0A287B5Q2_PIG, A0A287B6P1_PIG, A0A287BQ00_PIG, A0A480RQR3_PIG, A0A5G2QE41_PIG, A0A5G2QGQ9_PIG, A0A5G2QIM0_PIG, A0A5G2QK97_PIG, A0A5G2QKY7_PIG, A0A5G2QQM5_PIG, A0A5G2QVQ2_PIG, A0A5G2QZ01_PIG, A0A5G2QZE0_PIG, A0A5G2R0J5_PIG, A0A5G2R693_PIG, A0A5G2R6Z1_PIG, A0A5G2RBJ3_PIG, A0A5G2RFA1_PIG,
A0A5G2RGZ8_PIG, A0A5G2RHI4_PIG, A1BG, A1CF, AAAS, AARS2, AASDHPPT, ABAT, ABCA3, ABCB5, ABCB6, ABCB9, ABCC3, ABCF1, ABCF2, ABCG1, ABCG5, ABCG8, ABHD10, ABHD11, ABHD14A, ABHD17C, ABHD18, ABHD4, ABI2,
ABITRAM, ABL2, ABRAXAS1, ABT1, ABTB1, ACAD10, ACAD11, ACADL, ACADM, ACADS, ACAP1, ACAT2, ACBD5, ACBD6, ACE, ACE2, ACER2, ACKR1, ACKR2, ACKR3, ACOT13, ACOT7, ACOT9, ACOX3, ACP6,
ACSF2, ACSM5, ACSS2, ACTG2, ACTR6, ACVRL1, ACYP1, ADA, ADAM15, ADAM21, ADAM32, ADAM8, ADAMTS12, ADAMTS15, ADAMTS19, ADAMTS2, ADAMTS20, ADAMTS5, ADAMTSL1, ADAMTSL4, ADAP1, ADAT1, ADAT2, ADCK5, ADCY1,
ADCY5, ADCY6, ADCY9, ADD2, ADGRA3, ADGRB2, ADGRB3, ADGRD1, ADGRF5, ADGRL3, ADHFE1, ADI1, ADORA1, ADORA2A, ADPRH, ADPRM, ADPRS, ADRA1B, ADRB1, AEBP1, AEN, AFG2B, AGAP1, AGAP3, AGMO,
AGPAT2, AGT, AGTPBP1, AGTR1, AGTR2, AGTRAP, AHSG, AIG1, AK2, AKAP12, AKAP5, AKIRIN2, AKNA, AKR7A2, AKT1S1, AKT2, ALAS1, ALDH16A1, ALDH1A3, ALDH1L1, ALDH1L2, ALDH2, ALDH3A2, ALDH4A1, ALDH5A1,
ALDOC, ALG2, ALG5, ALKBH2, ALKBH4, ALKBH8, ALOX15B, ALOX5AP, ALPK2, AMBP, AMDHD1, AMELX, AMER1, AMFR, AMIGO1, AMIGO2, AMT, ANAPC11, ANAPC15, ANGEL2, ANGPTL2, ANK1, ANK3, ANKH, ANKMY2,
ANKRD11, ANKRD22, ANKRD29, ANKRD33B, ANKRD42, ANKRD46, ANKRD6, ANKS1A, ANKS3, ANKZF1, ANO9, ANTKMT, ANXA1, ANXA8, AOAH, AP1AR, AP1G2, AP1S1, AP3M2, AP4B1, AP4S1, AP5M1, APEH, APEX2, APLP1,
APOA1, APOBR, APOO, APOOL, APPL2, AQP5, ARAP1, ARF3, ARFGEF3, ARHGAP11A, ARHGAP18, ARHGAP21, ARHGAP27, ARHGAP28, ARHGAP36, ARHGAP39, ARHGAP6, ARHGEF11, ARHGEF15, ARHGEF16, ARHGEF25, ARHGEF26, ARHGEF39, ARHGEF40, ARHGEF7,
ARID3B, ARID5A, ARK2C, ARL10, ARL2BP, ARL4A, ARL6, ARMC7, ARMC9, ARNT2, ARRDC3, ARSB, ART1, ART4, AS3MT, ASAH2, ASAP2, ASAP3, ASB15, ASB8, ASCL4, ASF1A, ASNS, ASPA, ASPH,
ASPM, ATCAY, ATF3, ATF5, ATG12, ATG14, ATG16L1, ATG9A, ATG9B, ATL1, ATOH8, ATP10A, ATP1B2, ATP2B3, ATP2B4, ATP4B, ATP5ME, ATP5MG, ATP5MK, ATP6V0A4, ATP6V1D, ATP6V1F, ATP6V1G2, ATP6V1H, ATP8B1,
ATP8B2, ATRIP, ATXN2L, ATXN7L2, ATXN7L3, AUTS2, AVPI1, AVPR2, AXIN2, AZIN2, B3GALNT1, B3GNT5, B4GALNT1, B4GALT2, B4GALT3, B4GALT6, BACC1, BACE1, BAG1, BAG4, BAIAP2, BAIAP2L2, BANP, BAP1, BATF3,
BAX, BBLN, BBS10, BBS12, BBS4, BBS7, BCAP29, BCAP31, BCAS4, BCCIP, BCDIN3D, BCKDHB, BCL10, BCL2L13, BCL2L14, BCL3, BCL6B, BCL7A, BCL7B, BCO2, BCORL1, BEST1, BET1, BHLHA9, BICD1,
BICD2, BICRA, BIN3, BIVM, BLMH, BLOC1S1, BLOC1S5, BLOC1S6, BLTP2, BLTP3B, BLVRA, BMI1, BMP5, BMP6, BMP7, BMPER, BNC2, BNIP1, BOD1, BOK, BOLA1, BOLA3, BPHL, BPIFA1, BPIFB2,
BRMS1L, BRPF3, BSPRY, BST1, BTBD17, BTBD19, BTBD8, BTD, BTG3, BUD23, BZW2, C11orf54, C11orf80, C12orf49, C12orf65, C12orf66, C14H22orf15, C14H8orf74, C14orf119, C15H2orf69, C15orf39, C15orf48, C16orf58, C17orf80, C18orf54,
C19orf12, C19orf54, C1D, C1GALT1C1, C1orf131, C1orf210, C1orf53, C1orf54, C1QL3, C1RL, C2CD2, C2CD2L, C2CD3, C2orf72, C2orf73, C3H2orf42, C3orf18, C4H1orf162, C4H1orf52, C4H8orf33, C4orf33, C4orf46, C5H22orf23, C5orf15, C5orf22,
C5orf30, C5orf34, C6H19orf18, C6H19orf33, C8orf34, C9orf131, CA10, CA11, CA13, CA5B, CA9, CABCOCO1, CACHD1, CACNA1D, CACNA1E, CACNA1I, CACNA2D1, CACNB2, CACNG5, CADM3, CADM4, CADPS2, CALCR, CALHM2, CALHM6,
CAMK1, CAMK2N1, CAMK4, CAMKK1, CAMSAP1, CAMSAP2, CAMTA2, CAPG, CAPN3, CAPN5, CAPRIN2, CARD10, CARD19, CARHSP1, CARM1, CARMIL1, CASP6, CASP8, CASP9, CASR, CASS4, CASZ1, CBX8, CC2D1B, CC2D2A,
CCAR2, CCDC102A, CCDC107, CCDC12, CCDC120, CCDC125, CCDC126, CCDC137, CCDC15, CCDC150, CCDC162P, CCDC24, CCDC28A, CCDC33, CCDC59, CCDC60, CCDC61, CCDC71, CCDC74B, CCDC9, CCL17, CCL2, CCL22, CCN3, CCN5,
CCNB1IP1, CCNE1, CCNJ, CCNQ, CCR1, CCR5, CCT8L2, CD1.1, CD14, CD1E, CD200, CD248, CD27, CD274, CD276, CD28, CD2BP2, CD300LG, CD34, CD8B, CD93, CD99L2, CDADC1, CDC123, CDC20,
CDC25A, CDC34, CDC37L1, CDC40, CDC42EP4, CDC6, CDCA2, CDCP1, CDH16, CDH22, CDH23, CDH6, CDIP1, CDK11, CDK2, CDK3, CDKN3, CDON, CDPF1, CDS1, CEACAM16, CEBPA, CECR2, CELA2, CELF1,
CELSR3, CENPQ, CEP104, CEP128, CEP135, CEP152, CEP41, CEP44, CEP55, CEP63, CEP70, CEP76, CEP78, CEP89, CEP97, CERT1, CES3, CFAP184, CFAP20, CFAP58, CFAP65, CFAP70, CFB, CFTR, CGNL1,
CGREF1, CHCHD4, CHCHD5, CHDH, CHFR, CHI3L2, CHMP1A, CHMP6, CHN1, CHPF, CHRD, CHRDL2, CHRNA9, CHRNB1, CHST12, CIAPIN1, CIART, CIB2, CIDEA, CIDEB, CIDEC, CINP, CISD3, CISH, CITED4,
CKAP2L, CLASRP, CLC, CLCF1, CLCN1, CLCN5, CLCN6, CLDN11, CLDN17, CLDN18, CLDN23, CLDN3, CLDN4, CLEC11A, CLEC19A, CLEC1A, CLEC3B, CLEC7A, CLIC5, CLIP2, CLIP4, CLK3, CLMB, CLMN, CLMP,
CLN6, CLN8, CLPTM1L, CLSPN, CMKLR2, CMPK2, CMSS1, CNN2, CNNM2, CNOT10, CNOT6, CNP, CNPY2, CNPY3, CNST, CNTFR, CNTN1, CNTN4, CNTN5, CNTN6, CNTNAP5, COASY, COBLL1, COG1, COIL,
COL13A1, COL19A1, COL21A1, COL4A4, COL4A6, COL6A5, COL8A1, COL8A2, COL9A2, COLEC10, COLGALT2, COMMD2, COMMD3, COMMD6, COMTD1, COPS7A, COPS9, COQ9, CORO1A, CORO2B, CORO6, COX18, COX7A1, CPEB1, CPN1,
CPNE4, CPNE5, CPOX, CPXM1, CPXM2, CRACD, CRACR2A, CRADD, CRAT, CRB2, CREB3L4, CRIP3, CRISPLD1, CRISPLD2, CRLS1, CRNN, CROT, CRPPA, CRTAC1, CRTAM, CRTC3, CRY1, CRYAB, CRYBB2, CRYBB3,
CRYGN, CRYL1, CRYZ, CSF2, CSF3, CSGALNACT1, CSKMT, CSNK1G2, CSPG4, CSPP1, CSRNP1, CSRNP3, CST7, CSTF2, CTBP2, CTCFL, CTDP1, CTF1, CTLA4, CTNNA2, CTNNBIP1, CTNS, CTPS1, CTRB2, CTRL,
CTSV, CUL4B, CUL7, CUTA, CUTC, CUX1, CXADR, CXCL11, CXCR3, CXCR6, CXorf38, CXXC5, CYB561, CYB561D1, CYB5R1, CYB5R4, CYBC1, CYP19A1, CYP21A1, CYP2J34, CYP4A24, CYP7B1, CYREN, CYSLTR2, CYSRT1,
DAB1, DAB2IP, DACH1, DACT1, DACT2, DALRD3, DAP3, DARS2, DAXX, DAZL, DBF4, DBNDD1, DBNL, DBP, DCAF10, DCAKD, DCLRE1A, DCLRE1B, DCLRE1C, DCP1B, DCPH1, DCPS, DCTN2, DCTN3, DCUN1D4,
DCX, DDAH1, DDX23, DDX24, DDX31, DDX4, DDX51, DECR2, DEF6, DEFB1, DEFB114, DENND11, DENND2C, DENND3, DENND4B, DENND5B, DENR, DEPDC1B, DET1, DFFA, DFFB, DGAT1, DGKE, DGKZ, DGUOK,
DHCR7, DHODH, DHRS1, DHRS4, DHRS9, DHTKD1, DHX30, DHX40, DHX57, DHX58, DHX8, DIPK2A, DIPK2B, DIS3, DIS3L, DIS3L2, DISP2, DISP3, DLC1, DLEU7, DLGAP2, DLK2, DLL4, DMAP1, DMPK,
DMRTB1, DNA2, DNAAF8, DNAH12, DNAH9, DNAJA3, DNAJA4, DNAJB12, DNAJB14, DNAJB5, DNAJC12, DNAJC15, DNAJC16, DNAJC17, DNAJC18, DNAJC27, DNAJC28, DNAL1, DNHD1, DNM1, DNPEP, DNTTIP1, DOC2A, DOCK1, DOCK3,
DOCK4, DOK5, DOLK, DOLPP1, DPEP1, DPF1, DPF2, DPF3, DPH6, DPP10, DPP6, DPY19L4, DRD2, DSCC1, DSE, DSG1, DSN1, DST, DSTYK, DTWD1, DTX1, DTX3, DUOX2, DUS1L, DUSP13B,
DUSP3, DUSP4, DVL1, DYNC1I1, DYNC1I2, DYRK1B, DZIP3, E2F1, E2F3, E2F5, E2F6, E2F7, EBP, ECD, ECE1, ECHDC2, ECHS1, ECRG4, EDA, EDAR, EDEM2, EDNRA, EEF1E1, EFCAB7, EFEMP1,
EFHD1, EFNA1, EFNA5, EFNB2, EFR3B, EFS, EGFL7, EGFR, EGLN2, EGR2, EGR3, EID1, EIF2AK1, EIF2B2, EIF2B3, EIF2D, EIF3M, EIF4E2, ELAC1, ELAVL3, ELL2, ELMOD2, ELMOD3, ELOVL1, EMC1,
EMC10, EMC3, EMC8, EMC9, EME1, EMID1, EMILIN1, EMILIN2, EMILIN3, EML2, EML3, EMP2, EMX2, ENDOD1, ENGASE, ENHO, ENO4, ENOSF1, ENOX2, ENTPD5, ENTR1, ENTREP1, ENTREP2, ENTREP3, EOMES,
EPB41L3, EPG5, EPHB2, EPHB3, EPHB6, EPHX1, EPHX2, ERBB3, ERCC4, ERCC6, ERFE, ERGIC3, ERI1, ERICH1, ERICH3, ERMARD, ESPNL, ESRRB, ESRRG, ESS2, ETNPPL, EVI2A, EVI5, EVI5L, EXD2,
EXD3, EXO5, EXOSC1, EXOSC2, EXOSC3, EXT1, F10, F12, F13A1, F1RF63_PIG, F1RI37_PIG, F1RN91_PIG, F1RWE6_PIG, F1RXJ3_PIG, F1RXJ8_PIG, F1S1H9_PIG, F1S1S3_PIG, F1S501_PIG, F1S975_PIG, F1S9H7_PIG, F1SF13_PIG, F1SUX2_PIG, FA2H, FAH, FAIM2,
FAM114A1, FAM117A, FAM133B, FAM149B1, FAM170B, FAM171A1, FAM174B, FAM177B, FAM178B, FAM180A, FAM193A, FAM209B, FAM217B, FAM221B, FAM234B, FAM3A, FAM53C, FAM78A, FAM78B, FAM81A, FAM89A, FANCB, FANCD2, FANCG, FANCI,
FANCL, FANCM, FANK1, FARP1, FASLG, FASTKD1, FASTKD2, FASTKD3, FASTKD4, FAT3, FAXDC2, FBLN1, FBLN2, FBLN5, FBP1, FBXL18, FBXL6, FBXO17, FBXO22, FBXO25, FBXO39, FBXO4, FBXO40, FBXO48, FBXO6,
FCER1A, FCGBP, FCRL4, FCSK, FDPS, FDXACB1, FEM1C, FES, FFAR2, FGD2, FGD5, FGF10, FGF12, FGF2, FGF23, FGF8, FGFR1, FGG, FGGY, FHDC1, FHIP1B, FHIP2B, FHL2, FHL3, FIGLA,
FIGN, FILIP1L, FITM2, FJX1, FKBP14, FKBP1B, FKBP3, FLOT2, FLYWCH1, FMN2, FMNL1, FMO2, FNBP1L, FNDC4, FOLR2, FOXB1, FOXD4, FOXE3, FOXF2, FOXI2, FOXJ1, FOXM1, FOXP2, FOXRED2, FRG1,
FRMD3, FRMD8, FRMPD2, FSD1L, FST, FSTL5, FTCD, FTH1, FTSJ1, FUBP3, FUOM, FUT9, FXN, FXR2, FXYD2, FXYD3, FXYD7, FZD3, G6PC3, GAA, GAB3, GABPB2, GABRB2, GADD45B, GADD45G,
GAL3ST1, GALK1, GALM, GALNT11, GALNT16, GALNT9, GALP, GAN, GANC, GAR1, GAREM1, GARIN1A, GARIN5A, GASK1A, GATA2, GATA5, GATA6, GATAD1, GATM, GBE1, GC, GCC1, GCKR, GCLC, GCLM,
GCNT1, GCSAM, GDAP1, GDAP1L1, GDF11, GDF9, GDPD2, GDPD5, GEM, GEMIN2, GET1, GFAP, GFER, GFI1, GFRA2, GFRA4, GGA2, GGACT, GGH, GGPS1, GGT1, GHR, GIMAP8, GIT1, GJA5,
GLE1, GLI1, GLI2, GLI4, GLMP, GLRB, GLRX3, GLTPD2, GMDS, GMPR2, GMPS, GNAZ, GNB1L, GNG13, GNG14, GNL1, GNPAT, GNRHR2, GOLGA5, GOLGB1, GOLT1B, GON7, GOT1, GPAT3, GPATCH1,
GPATCH4, GPC1, GPC3, GPD1, GPD1L, GPD2, GPHN, GPN1, GPR108, GPR132, GPR173, GPR19, GPR55, GPRC5B, GPRC5C, GPT, GPX2, GPX8, GRAMD1C, GRAMD2A, GRAMD4, GRB10, GRB14, GREB1L, GRHL2,
GRHPR, GRIA1, GRIK2, GRIK3, GRIK5, GRIN2A, GRIN2C, GRIN3A, GRK7, GRM7, GRP, GSDMD, GSE1, GSPT2, GSS, GSTCD, GSTK1, GSTO1, GSTZ1, GTF2H2C, GTF3A, GTF3C1, GTSF1, GUCD1, GUCY1A2,
GUCY2D, GULP1, GZMA, GZMM, H2AC1, HABP4, HACD4, HACL1, HAMP, HAND1, HAPLN3, HAS1, HAS2, HAUS5, HAUS7, HAVCR1, HAVCR2, HAX1, HCK, HCRT, HCST, HDAC4, HDAC5, HDDC2, HEATR6,
HECTD4, HELQ, HEMK1, HENMT1, HEPACAM2, HEXIM1, HEYL, HFM1, HGF, HHIPL1, HINT3, HIPK3, HIPK4, HK1, HK3, HLF, HMBS, HMGA2, HMGB2, HMGCL, HMGN3, HMGXB3, HMMR, HMX1, HMX2,
HMX3, HNF1A, HNF1B, HNMT, HOMER2, HOXA2, HOXA4, HOXB3, HOXB5, HOXB6, HOXB8, HOXC13, HOXD4, HPRT1, HPS5, HPSE2, HR, HS1BP3, HS3ST3A1, HS6ST3, HSD17B1, HSD17B7, HSD3B1, HSDL1, HSF1,
HSF2BP, HSPB6, HSPB8, HSPG2, HTT, HYAL1, HYAL3, HYKK, HYPK, I3L9Z6_PIG, I3LA07_PIG, I3LND9_PIG, I3LQ36_PIG, ICAM3, ICMT, ID4, IFFO1, IFFO2, IFI35, IFIT1, IFNA1, IFRD2, IFT122, IFT43, IFT57,
IGF2BP1, IGF2BP2, IGFALS, IGFBP2, IGFBP6, IGFBPL1, IGSF1, IGSF11, IGSF8, IGSF9, IHH, IKBIP, IKBKG, IL10, IL12A, IL15, IL16, IL17D, IL17RD, IL18, IL18BP, IL18R1, IL1A, IL21R, IL22RA2,
IL23R, IL25, IL2RA, IL34, IL7, ILDR1, ILF3, ILKAP, IMMP2L, INF2, ING1, INHBA, INO80E, INPP1, INPP5A, INPP5J, INS, INSYN2A, INTS1, INTS10, INTS5, INTS7, IQSEC3, IQUB, IRF5,
IRGQ, ISCA2, ISG20L2, ISLR, ISM1, ISM2, ISOC2, ISX, ITFG2, ITGA2B, ITGA5, ITGAE, ITGAM, ITGB1BP2, ITGB3, ITGB4, ITGB5, ITGBL1, ITIH4, ITIH5, ITPKC, IVL, IYD, IZUMO2, JADE1,
JADE3, JAG1, JAG2, JAM2, JAM3, JMJD6, JMJD8, JPH2, JPH4, JUNB, K7GKB8_PIG, K7GRN6_PIG, KASH5, KAT8, KATNB1, KATNIP, KBTBD3, KBTBD7, KCNB1, KCNC2, KCND2, KCNE4, KCNE5, KCNG1, KCNG2,
KCNH2, KCNIP1, KCNJ11, KCNJ2, KCNJ3, KCNK17, KCNK6, KCNMB1, KCNMB3, KCNN4, KCNQ4, KCNU1, KCP, KCTD1, KCTD10, KCTD11, KCTD12, KCTD17, KCTD5, KCTD6, KCTD7, KDELR1, KDELR3, KDM6B, KDM8,
KIAA0586, KIAA0930, KIAA1143, KIAA1755, KIAA2012, KIAA2013, KIF14, KIF18B, KIF1C, KIF21A, KIF23, KIF24, KIF27, KIF2C, KIF3B, KIF3C, KIF4A, KIFC1, KIFC3, KLF1, KLF4, KLF5, KLF7, KLF8, KLHDC4,
KLHDC7A, KLHDC7B, KLHDC8A, KLHL1, KLHL12, KLHL14, KLHL20, KLHL22, KLHL32, KLHL33, KLHL35, KLHL4, KLRG1, KLRK1, KMT2B, KMT5A, KNDC1, KPNA5, KPNA7, KPTN, KRIT1, KRR1, KRT10, KRT18, KRT25,
KRT75, KRTCAP3, KY, KYAT3, L3MBTL2, LACTB, LAG3, LAMB2, LAMC2, LAMC3, LAMP1, LAMTOR1, LANCL1, LARS2, LAX1, LBP, LCOR, LDB3, LDLRAD1, LDLRAD2, LDLRAD4, LEMD2, LEPROTL1, LETM1, LETM2,
LGALS1, LGALS7, LGI1, LGI3, LHFPL1, LHFPL7, LHX6, LHX8, LHX9, LIF, LIG1, LIG4, LIMK1, LIMK2, LIMS2, LIN37, LIN52, LIN7B, LINS1, LIPE, LIPG, LIPM, LITAF, LIX1, LMBR1L,
LMF1, LMF2, LMLN, LMO7, LMTK1, LMTK2, LMX1B, LNPK, LNX2, LOC100152428, LOC100152623, LOC100152712, LOC100152873, LOC100153093, LOC100153240, LOC100153598, LOC100153719, LOC100153913, LOC100154042, LOC100154323, LOC100154757, LOC100155138, LOC100155759, LOC100155823, LOC100156119,
LOC100156611, LOC100156664, LOC100157391, LOC100157508, LOC100157785, LOC100157987, LOC100158011, LOC100158167, LOC100302368, LOC100511639, LOC100512174, LOC100512926, LOC100512945, LOC100513259, LOC100513800, LOC100513863, LOC100513868, LOC100514860, LOC100514986, LOC100515784, LOC100516511, LOC100516631, LOC100517649, LOC100517771, LOC100518052,
LOC100518301, LOC100518330, LOC100519473, LOC100520042, LOC100520329, LOC100520342, LOC100520491, LOC100521140, LOC100521877, LOC100522130, LOC100522263, LOC100523076, LOC100523079, LOC100523624, LOC100524156, LOC100524388, LOC100524508, LOC100524679, LOC100524737, LOC100524873, LOC100525318, LOC100525729, LOC100620277, LOC100620339, LOC100622424,
LOC100623999, LOC100625810, LOC100627167, LOC100736569, LOC100736743, LOC100737060, LOC100737069, LOC100737816, LOC100737912, LOC100737988, LOC100738739, LOC100739490, LOC100739499, LOC102158088, LOC102164650, LOC102167001, LOC106504189, LOC106505000, LOC106510284, LOC106510297, LOC110255217, LOC110255232, LOC110258087, LOC110258323, LOC110258581,
LOC110258722, LOC110258855, LOC110259001, LOC396787, LONRF1, LONRF3, LOX, LOXL2, LOXL4, LPCAT1, LPCAT2, LRATD2, LRIF1, LRIG3, LRP11, LRP12, LRP2, LRP2BP, LRP8, LRRC1, LRRC18, LRRC27, LRRC32, LRRC3C, LRRC41,
LRRC43, LRRC45, LRRC63, LRRC73, LRRC8C, LRRFIP2, LRSAM1, LRTM2, LRWD1, LSM11, LTBR, LTV1, LY6H, LY96, LYPLA2, LYSMD4, LYZ, LZTR1, MACO1, MAFF, MAFK, MAGEB18, MAGI1, MAGI2, MAGOHB,
MAIP1, MAL2, MAMDC4, MAML3, MAMLD1, MAN2A2, MANBA, MAP1B, MAP2, MAP3K13, MAP3K14, MAP3K20, MAP3K21, MAP7D1, MAPK10, MAPK4, MARCHF8, MARCO, MARK4, MARVELD3, MATN2, MAU2, MBD6, MBOAT7, MC3R,
MCAM, MCAT, MCCD1, MCEE, MCF2, MCM10, MCM3, MCM9, MCPH1, MCRIP2, MCRS1, MCTP2, MCU, MCUB, MCUR1, MDC1, MDFI, MDFIC, MDGA2, MDK, MECOM, MED10, MED24, MED25, MED27,
MED4, MED8, MEGF11, MEGF8, MEGF9, MEIS2, MELK, MEOX1, MEPCE, MESP1, MESP2, METAP1D, METTL1, METTL13, METTL14, METTL21A, METTL24, METTL25B, METTL2A, METTL5, METTL8, MFAP3, MFN2, MGAT2, MGAT3,
MGAT4C, MGAT5B, MGME1, MGRN1, MGST3, MICAL1, MICALL1, MICALL2, MICU3, MID1IP1, MID2, MINDY1, MINDY4, MIR100, MIR103-1, MIR105-2, MIR124A-2, MIR1271, MIR15A, MIR181C, MIR184, MIR187, MIR196A-2, MIR205, MIR212,
MIR214, MIR218-1, MIR2411, MIR27A, MIR30D, MIR324, MIR335, MIR34A, MIR411, MIR484, MIR503, MIR504, MIR505, MIR652, MIR9-1, MIR99A, MIRLET7I, MITD1, MKRN1, MKRN2, MLH3, MLST8, MMAB, MMGT1, MMP12,
MMP14, MMP15, MMP24, MMP7, MMP9, MMRN1, MND1, MNMIP1, MNX1, MOB3C, MOB4, MOK, MON1A, MON1B, MORN4, MPI, MPLKIP, MPP7, MR1, MRAS, MRC2, MREG, MRM1, MRM3, MROH6,
MRPL10, MRPL12, MRPL14, MRPL22, MRPL28, MRPL38, MRPL43, MRPL46, MRPL50, MRPL53, MRPS11, MRPS14, MRPS15, MRPS17, MRPS18A, MRPS18B, MRPS2, MRPS24, MRPS25, MRPS27, MRPS30, MRPS31, MRPS34, MRPS5, MRPS6,
MRPS7, MRS2, MS4A12, MSANTD2, MSI1, MSMB, MSRB3, MST1R, MSX1, MT1A, MTA2, MTAP, MTARC1, MTARC2, MTBP, MTERF2, MTFMT, MTFP1, MTFR1, MTHFSD, MTMR4, MTOR, MTRF1L, MTRR, MTUS1,
MTX1, MVK, MVP, MYBBP1A, MYCL, MYCN, MYCT1, MYH14, MYL1, MYO10, MYO16, MYO18B, MYO1B, MYO1D, MYO6, MYPOP, MYRIP, MYT1L, MZT1, N4BP3, NAA38, NAALADL2, NADK2, NAGLU, NAGPA,
NANOS1, NAPA, NAPB, NCAM1, NCAPH2, NCCRP1, NCF2, NCF4, NCKAP5, NCKAP5L, NCKIPSD, NCLN, NDC1, NDC80, NDOR1, NDP, NDST3, NDUFA1, NDUFA10, NDUFA3, NDUFA5, NDUFA8, NDUFAF1, NDUFAF2, NDUFAF3,
NDUFAF4, NDUFAF5, NDUFAF6, NDUFB1, NDUFB11, NDUFB5, NDUFB6, NDUFB9, NDUFS5, NDUFS6, NEBL, NEDD8, NEDD9, NEFM, NEGR1, NEIL1, NEK1, NEK3, NEK4, NEK6, NELFA, NELFB, NEU3, NEURL3, NEURL4,
NEXMIF, NEXN, NFATC2IP, NFE2L3, NFRKB, NFYA, NGB, NGDN, NGFR, NHLH2, NHS, NHSL1, NHSL2, NIBAN2, NID2, NIM1K, NIPAL3, NIPAL4, NIT2, NKAP, NKIRAS1, NKIRAS2, NKX2-1, NKX2-3, NKX2-4,
NKX2-8, NKX3-1, NKX6-1, NLE1, NLN, NLRC3, NLRP3, NLRP7, NME2, NMI, NMNAT2, NMRAL1, NMUR1, NOAZFP, NOB1, NOC4L, NOL10, NOL4, NOL6, NOL8, NOP2, NOPCHAP1, NOS2, NPAS2, NPAS3,
NPAT, NPFF, NPHP3, NPLOC4, NPM3, NPR2, NPRL3, NPSR1, NPTXR, NPW, NQO2, NR1D1, NR1H2, NR1I2, NR2C2AP, NR2F1, NR4A1, NR5A1, NR5A2, NRAP, NRDE2, NRG3, NRIP2, NRIP3, NRXN2,
NSD1, NSFL1C, NSMAF, NSRP1, NSUN3, NSUN4, NSUN5, NSUN6, NT5DC3, NT5E, NTAQ1, NTN5, NTNG1, NTPCR, NUAK2, NUBP2, NUBPL, NUDC, NUDCD3, NUDT1, NUDT13, NUDT17, NUDT5, NUDT6, NUFIP1,
NUP35, NUP93, NUTF2, NXT1, OAS1, OASL, OCRL, ODAD4, ODF2L, OGFOD2, OGFOD3, OGG1, OGN, OLFM1, OLFM3, OLFML2A, OLFML2B, OLIG1, ONECUT2, OPHN1, OPRK1, OR10Z1, OR4K17, OR51E2, OR6N2,
OR6P1, ORAI1, OSBP2, OSBPL10, OSBPL5, OSBPL6, OSCAR, OSGEP, OTC, OTOS, OXCT1, OXNAD1, OXSM, OXTR, P2RX3, P2RX6, P2RX7, P2RY14, P3H1, P3H2, P3H3, PAAF1, PABPN1L, PACC1, PACSIN1,
PAFAH1B3, PAICS, PAK1IP1, PAK3, PAK6, PALB2, PALS1, PANX1, PAQR3, PAQR4, PAQR6, PAQR9, PARD3B, PARD6B, PARD6G, PARP3, PARPBP, PARS2, PARVB, PBDC1, PCCA, PCDH1, PCDH17, PCDH9, PCED1A,
PCED1B, PCGF1, PCGF3, PCGF6, PCID2, PCK2, PCNP, PCSK1N, PCSK2, PCSK4, PCSK9, PCYOX1L, PDCD2L, PDCD7, PDE10A, PDE12, PDE1A, PDE1B, PDE7A, PDE7B, PDE9A, PDGFD, PDGFRL, PDIA2, PDIA5,
PDK4, PDLIM3, PDP2, PDPN, PDSS1, PDXK, PDYN, PDZD7, PDZRN4, PEAR1, PEF1, PEG3, PERM1, PEX11A, PEX13, PEX14, PEX6, PFDN2, PFDN4, PFDN6, PFKFB1, PFKFB2, PFKFB4, PFKL, PGAM5,
PGAP3, PGAP6, PGD, PGLYRP1, PGM1, PGM3, PGP, PGRMC1, PHC1, PHETA1, PHF1, PHF10, PHF14, PHF23, PHKA1, PHKB, PHKG2, PHLPP2, PHTF1, PHYHD1, PHYHIP, PHYHIPL, PHYKPL, PI16, PIANP,
PIAS3, PIAS4, PIBF1, PICK1, PIF1, PIGV, PIGX, PIK3R4, PILRA, PIP4K2C, PIP4P2, PIR, PITPNM3, PITRM1, PITX2, PJA1, PKD2, PKIB, PKLR, PKNOX2, PKP1, PKP4, PLA2G1B, PLA2G2D, PLA2G3,
PLAAT3, PLAT, PLAUR, PLBD2, PLCB1, PLCD1, PLCD4, PLCE1, PLCH2, PLCL1, PLCL2, PLD1, PLD2, PLD4, PLEK, PLEKHA6, PLEKHH2, PLEKHM2, PLEKHO2, PLEKHS1, PLGRKT, PLIN2, PLIN3, PLK2, PLK3,
PLK4, PLOD1, PLOD3, PLP1, PLPP2, PLPP6, PLPP7, PLPPR5, PLS1, PM20D1, PM20D2, PMEPA1, PMM1, PMS1, PNKP, PNLIP, PNO1, PNOC, PNPLA2, PNPLA8, PNPT1, PODXL, POFUT1, POFUT2, POGLUT3,
POLD1, POLD2, POLDIP2, POLE, POLE3, POLG, POLL, POLR1A, POLR1B, POLR1E, POLR2H, POLR2J, POLR3B, POLR3E, POMT1, POMT2, PON2, POP4, POU3F4, POU6F1, POU6F2, PPAT, PPEF1, PPID, PPIL1,
PPIP5K1, PPL, PPM1L, PPME1, PPP1R10, PPP1R13L, PPP1R21, PPP1R26, PPP1R35, PPP1R3C, PPP1R3D, PPP1R9B, PPP2R2C, PPP2R5B, PPP2R5D, PPP3R1, PPP5C, PPP6R2, PPP6R3, PPRC1, PRAP1, PRDM10, PRDM12, PRDM15, PRDM5,
PRDM6, PRDX4, PREX2, PRF1, PRICKLE2, PRKAA2, PRKAB1, PRKAG2, PRKAR1B, PRKDC, PRKN, PRKRA, PRLR, PRMT7, PRMT9, PRND, PROK1, PROX2, PRPH, PRPSAP2, PRR15, PRR19, PRRC2B, PRRG1, PRRT2,
PRSS16, PRSS23, PRSS36, PRSS55, PRSS56, PRTFDC1, PRXL2C, PSAT1, PSD, PSD3, PSEN2, PSMA5, PSMC2, PSMD14, PSMD9, PSMG4, PTCD2, PTCH1, PTCHD1, PTCRA, PTGER3, PTGER4, PTGES, PTGES3, PTGFRN,
PTH2, PTH2R, PTOV1, PTPN18, PTPN23, PTPN7, PTPRB, PTPRD, PTPRG, PTPRU, PTRH1, PTRH2, PTTG1, PUS3, PUS7, PVRIG, PWP1, PWP2, PWWP3B, PXDN, PXYLP1, PYCR2, PYGB, PYM1, PYROXD2,
QPCTL, QPRT, QRFP, QRFPR, QRSL1, RAB11FIP1, RAB11FIP4, RAB11FIP5, RAB13, RAB27B, RAB36, RAB3IP, RAB4B, RABAC1, RABGGTA, RABL6, RAD17, RAD51, RAD51B, RAD51C, RAD52, RAD54L2, RADIL, RAF1, RAI2,
RALGPS1, RAMAC, RAMP1, RANBP3L, RANGRF, RAP1GAP, RAPGEF4, RAPGEF5, RARA, RASGEF1B, RASL11B, RASSF5, RBBP9, RBFOX1, RBM15B, RBM23, RBM41, RBM42, RBM45, RBPMS, RBPMS2, RCAN1, RCAN3, RCC1L, RDH14,
RECK, RECQL5, REG4, RELL1, REM1, RENBP, REPIN1, REPS2, RERG, REV1, REXO1, RFFL, RFLNA, RFLNB, RFXANK, RGP1, RGR, RGS17, RGS18, RGS2, RGS6, RHBDD3, RHBDF1, RHBDF2, RHCE,
RHEB, RHOA, RHOBTB1, RHOU, RHPN2, RIC3, RIMBP2, RIMKLB, RIMS1, RIMS2, RINT1, RIPK1, RIPOR1, RITA1, RMC1, RMDN3, RMI1, RNASEH1, RNF122, RNF123, RNF138, RNF141, RNF144B, RNF151, RNF152,
RNF157, RNF167, RNF182, RNF20, RNF26, RNF40, RNF5, RNPEPL1, ROBO2, ROBO4, ROR1, RP1L1, RPA2, RPAP1, RPIA, RPL10L, RPL17-C18orf32, RPL22, RPL22L1, RPL26L1, RPP25L, RPRD1A, RPS11, RPS27L, RPS6KA5,
RPTOR, RPUSD1, RPUSD3, RRH, RRN3, RRP9, RRS1, RSAD1, RSAD2, RSPH14, RSRC1, RTCA, RTN4RL1, RUFY3, RUFY4, RUNX1, RUNX1T1, RUNX2, RUVBL2, RWDD1, RWDD2A, RWDD4, RXFP1, S100A10, S100A14,
S100PBP, S1PR2, SAE1, SAG, SALL2, SAMD5, SARNP, SARS2, SASS6, SAV1, SAXO6, SBSN, SCAF1, SCAMP5, SCAND1, SCARA5, SCARF2, SCCPDH, SCD, SCIN, SCML2, SCN1B, SCN2B, SCN3A, SCN4A,
SCN5A, SCN7A, SCNM1, SCNN1A, SCNN1D, SCO2, SCRN2, SCRT1, SCUBE3, SCYL3, SDF2L1, SDF4, SDSL, SEC11C, SEC14L5, SEC61A2, SEC61G, SELENOK, SELENOT, SEMA3C, SEMA3G, SEMA4F, SEMA4G, SEMA6A, SEMA6D,
SENP2, SENP7, SEPHS1, SEPTIN3, SEPTIN9, SERINC2, SERINC4, SERPINA3-2, SERPINB8, SERPINI1, SERTAD1, SESN2, SETD1B, SETD6, SETD9, SEZ6L, SFI1, SFMBT1, SFR1, SFRP5, SFSWAP, SFTA2, SFXN2, SFXN3, SFXN5,
SGCA, SGF29, SGK3, SGO1, SGPP2, SGSM1, SGSM2, SGSM3, SGTB, SH2D4B, SH2D6, SH3BP5, SH3BP5L, SH3GL3, SH3GLB2, SH3PXD2A, SH3RF1, SH3TC1, SH3TC2, SH3YL1, SHARPIN, SHCBP1, SHE, SHISAL1, SHOX2,
SIDT1, SIGLEC5, SIM1, SIRAL2, SIRPB2, SIRT5, SIRT7, SIX2, SKA1, SKA3, SKOR2, SLAMF1, SLAMF9, SLC10A2, SLC10A3, SLC11A1, SLC12A7, SLC12A9, SLC13A4, SLC16A12, SLC16A13, SLC16A5, SLC16A6, SLC18B1, SLC19A1,
SLC19A2, SLC1A1, SLC1A3, SLC22A15, SLC22A23, SLC22A3, SLC24A2, SLC25A13, SLC25A20, SLC25A25, SLC25A27, SLC25A28, SLC25A37, SLC25A43, SLC26A1, SLC26A5, SLC26A7, SLC28A3, SLC29A4, SLC2A10, SLC2A11, SLC2A13, SLC2A7, SLC30A3, SLC30A8,
SLC33A1, SLC34A2, SLC35A1, SLC35A2, SLC35A3, SLC35B1, SLC35B2, SLC35D1, SLC35E2, SLC35E4, SLC35F1, SLC35F3, SLC35F5, SLC35F6, SLC35H1, SLC36A1, SLC38A10, SLC39A1, SLC39A11, SLC39A14, SLC3A1, SLC44A4, SLC45A1, SLC45A2, SLC45A4,
SLC46A3, SLC47A2, SLC49A3, SLC4A1AP, SLC52A2, SLC5A2, SLC5A6, SLC5A8, SLC5A9, SLC60A2, SLC66A1, SLC66A2, SLC68A1, SLC6A1, SLC6A6, SLC75A1, SLC7A1, SLC8A2, SLC8A3, SLC9A2, SLC9B2, SLCO1A2, SLFNL1, SLIT2, SLIT3,
SLITRK5, SLX4, SMAD3, SMAD6, SMAD7, SMAD9, SMARCA1, SMARCE1, SMC5, SMCP, SMG5, SMG6, SMIM19, SMN1, SMO, SMOC1, SMPD1, SMPD2, SMPD3, SMUG1, SMURF1, SMYD1, SMYD4, SMYD5, SNAP91,
SNRPC, SNRPD2, SNRPF, SNTA1, SNUPN, SNX11, SNX16, SNX18, SNX20, SNX31, SOBP, SOCS6, SOCS7, SOD3, SOHLH1, SORBS1, SORBS3, SORCS1, SORCS2, SORCS3, SORT1, SOST, SOWAHB, SOX11, SOX13,
SOX21, SOX9, SP6, SP7, SP9, SPART, SPATA13, SPATA17, SPATA20, SPATA3, SPC25, SPDL1, SPG21, SPICE1, SPINK4, SPINT2, SPNS3, SPOCK1, SPOCK3, SPP1, SPRED3, SPRTN, SPRY2, SPRYD4, SPSB3,
SPSB4, SPTLC3, SRCIN1, SRD5A1, SRM, SRP68, SRPK2, SRRD, SRSF12, SRXN1, SSBP3, ssc-miR-1249, ssc-miR-139-5p, ssc-miR-155-3p, ssc-miR-17-5p, ssc-miR-2366, ssc-miR-28-5p, ssc-miR-296-5p, SSPN, SSR4, SSRP1, SSTR1, SSX2IP, ST3GAL1, ST6GALNAC5,
ST6GALNAC6, ST7, STAG3, STARD13, STBD1, STC1, STC2, STEAP1, STEAP4, STING1, STK25, STK32C, STK33, STK36, STK40, STOML2, STON2, STRA8, STRIP1, STRIP2, STRN4, STS-2, STUB1, STX11, STX12
